GO term: positive regulation of endothelial cell migration
Species: Sus scrofa
Database: Gene Ontology annotations
Description: Any process that increases the rate, frequency, or extent of the orderly movement of an endothelial cell into the extracellular matrix to form an endothelium.
Identifier: GO:0010595
Parent terms: is a regulation of endothelial cell migration; is a positive regulation of cell migration
Regulates: positively regulates endothelial cell migration
Child terms with annotated genes: positive regulation of blood vessel endothelial cell migration (36); positive regulation of endothelial cell chemotaxis (9)
Aspect: biological process
Evidence codes: IBA biological aspect of ancestor; IEA electronic annotation; ISS sequence or structural similarity

Genes annotated directly (6):
- NRP1 (neuropilin 1): involved in, IBA; IEA
- FUT1 (fucosyltransferase 1 (H blood group)): involved in, IEA; ISS
- FGF1 (fibroblast growth factor 1): involved in, IEA; ISS
- ABL1 (ABL proto-oncogene 1, non-receptor tyrosine kinase): involved in, IBA; IEA
- TEK (TEK receptor tyrosine kinase): involved in, IBA; IEA
- VEGFA (vascular endothelial growth factor A): involved in, IEA; ISS

Genes annotated directly: involved in, IEA (25):
PIK3CD, EGF, PTK2B, ANGPT4, GATA3, PRKCA, RRAS, FOXC2, ETS1, GPLD1, ATOH8, ZNF580, AGT, GPI, TMEM201, PRKD2, PLPP3, CALR, PIK3CB, THBS1, WNT5A, KDR, PIK3CG, SPARC, ITGB3

Further genes annotated to more specific terms (28):
- ADAM17 (ADAM metallopeptidase domain 17)
- AKT2 (AKT serine/threonine kinase 2)
- AKT3 (AKT serine/threonine kinase 3)
- ANXA1 (annexin A1)
- CD40 (CD40 molecule)
- FGF16 (fibroblast growth factor 16)
- FGF18 (fibroblast growth factor 18)
- FGFBP1 (fibroblast growth factor binding protein 1)
- FGFR1 (fibroblast growth factor receptor 1)
- GAB1 (GRB2 associated binding protein 1)
- GREM1 (gremlin 1, DAN family BMP antagonist)
- HDAC9 (histone deacetylase 9)
- HIF1A (hypoxia inducible factor 1 subunit alpha)
- HMOX1 (heme oxygenase 1)
- HSPB1 (heat shock protein family B (small) member 1)
- JCAD (junctional cadherin 5 associated)
- MAP2K3 (mitogen-activated protein kinase kinase 3)
- MET (MET proto-oncogene, receptor tyrosine kinase)
- P2RX4 (purinergic receptor P2X 4)
- PDGFB (platelet derived growth factor subunit B)
- PIK3C2A (phosphatidylinositol-4-phosphate 3-kinase catalytic subunit type 2 alpha)
- PLCG1 (phospholipase C gamma 1)
- RHOJ (ras homolog family member J)
- SP1 (Sp1 transcription factor)
- SRPX2 (sushi repeat containing protein X-linked 2)
- STAT5A (signal transducer and activator of transcription 5A)
- TGFB1 (transforming growth factor beta 1)
- TGFBR3 (transforming growth factor beta receptor 3)
